PD049646
Homo sapiens, Probes & Drugs

Targets (5):
- PTGER1 (prostaglandin E receptor 1): biochemical pActivity 4.72; cellular pActivity 5.87
- PTGER2 (prostaglandin E receptor 2): cellular pActivity 5.17
- PTGER3 (prostaglandin E receptor 3): cellular pActivity 5.51
- PTGFR (prostaglandin F receptor): agonist; biochemical pActivity 8.8; cellular pActivity 8.8
- TBXA2R (thromboxane A2 receptor): biochemical pActivity 5.1
